Disease: hereditary spherocytosis
Species: Saccharomyces cerevisiae S288C
Database: Alliance of Genome Resources disease annotations
Description: A congenital hemolytic anemia characterized by the production of red blood cells with a sphere shape, rather than the normal biconcave disk shape.
Identifier: DOID:12971
Synonyms: acholuric jaundice; chronic acholuric jaundice; congenital hemolytic jaundice; congenital spherocytic hemolytic anemia; congenital spherocytosis; Debrie's familial haemolytic disease
Parent terms: is a obstructive jaundice; is a congenital hemolytic anemia
Child terms with annotated genes: hereditary spherocytosis type 4 (1)
Evidence codes: IEA electronic annotation; ISS sequence or structural similarity

Associated genes (1):
- BOR1 (Bor1p): implicated, ISS based on SLC4A1 (Hsa) PMID:36837738 | implicated via orthology, IEA based on SLC4A1 (Hsa)
